# N-acetylglucosamine 6-O-sulfotransferase activity

Organism: Homo sapiens
Source: Gene Ontology annotations
Aspect: molecular function
Evidence codes: IBA biological aspect of ancestor; IDA direct assay; IEA electronic annotation; TAS traceable author statement

Catalysis of the reaction: 3'-phosphoadenosine 5'-phosphosulfate + N-acetyl-D-glucosamine = adenosine 3',5'-bisphosphate + N-acetyl-D-glucosamine 6-sulfate.

Genes annotated directly (7):
- CHST5 (carbohydrate sulfotransferase 5): enables, IDA PMID:10491328; IDA PMID:12626414; TAS; IBA; 1 more
- CHST7 (carbohydrate sulfotransferase 7): enables, IDA PMID:10913333; IBA
- CHST2 (carbohydrate sulfotransferase 2): enables, IDA PMID:11042394; IDA PMID:9722682; TAS; IBA
- CHST3 (carbohydrate sulfotransferase 3): enables, TAS; IBA
- CHST4 (carbohydrate sulfotransferase 4): enables, IDA PMID:10330415; TAS; IBA; IEA
- CHST6 (carbohydrate sulfotransferase 6): enables, TAS PMID:11181564; IDA PMID:11278593; IDA PMID:11352640; TAS; 2 more
- CHST1 (carbohydrate sulfotransferase 1): enables, IBA

Identifier: GO:0001517
Synonyms: N-acetylglucosamine 6-O-sulphotransferase activity
Parent terms: is a sulfotransferase activity
